Rest (RE1-silencing transcription factor) (part 3 of 4)
Mus musculus, UniBind robust binding sites

Method: ChIP-seq peaks with a well-placed motif match, within 1000 bases of a transcription start site; from most of the collection's experiments

Genes with a site, most supported first, continued:
Ammecr1 Tsr2 Fam120c A230072E10Rik Rps6ka3 Pdha1 Syap1 Tceanc Tcea1 ENSMUSG00000097797 Ube2w Gm38342 Tram2 Gm28287 Smap1 Lmbrd1 Phf3 Bag2 ENSMUSG00000100280 Hs6st1 Mgat4a Rev1 Fhl2 Tex30 Mfsd6
Kctd18 Ppil3 Nif3l1 Orc2 Gm15834 Cflar Sumo1 Nop58 Ino80d Eef1b2 Ndufs1 Mettl21a Gm28982 Fzd5 Acadl Rpl37a Arpc2 Rnf25 Stk36 Wnt6 Ankzf1 Atg9a Dnajb2 Asic4 Obsl1
Stk11ip Farsb Pde6d Agap1 Scly Hes6 Dusp28 Mterf4 Gm28535 Pask Bok D2hgdh Gm27184 Tmem185b Tmem177 Dbi 3110009E18Rik Zranb3 R3hdm1 Ubxn4 Mcm6 Mapkapk2 Rab29 Nucks1 Gm1627
Tmem183a Adipor1 Arl8a Rnpep Phlda3 Kif21b Gm15850 Gpr25 Gm4258 Gm28556 Rnf2 1700025G04Rik Lamc1 Rnasel Glul Teddm2 Mir8114 Qsox1 Soat1 Ralgps2 ENSMUSG00000104111 Rabgap1l Prrc2c Nme7 Blzf1
Hsd17b7 3110045C21Rik Adamts4 B4galt3 Ppox Arhgap30 Alyref2 ENSMUSG00000091993 ENSMUSG00000094668 Opn3 Chml Desi2 Kif26b Smyd3 Itpkb ENSMUSG00000055676 Lin9 Gm8146 Capn2 Dusp10 1700056E22Rik Spata17 Gpatch2 Smyd2 Lpgat1
Nek2 Gm38037 Rcor3 Hhat Fbxo5 Ppil4 Tab2 ENSMUSG00000112146 Fbxo30 ENSMUSG00000097007 Epm2a B230208H11Rik Stx11 Ltv1 Heca Tnfaip3 Bclaf1 ENSMUSG00000069713 L3mbtl3 ENSMUSG00000111950 Zup1 Tspyl4 Marcks Cep57l1 Cd24a
Crybg1 Prdm1 Nus1 Slc35f1 Duxf3 Ranbp2 Ppa1 Dna2 Rtkn2 Rhobtb1 A930033H14Rik Cdk1 Slc16a9 Gm4797 Cabin1 Gstt1 Zfp280b Pcnt Rrp1 Rnf126 Arid3a Wdr18 Arhgap45 Klf16 Oaz1
Gadd45b Thop1 Pip5k1c Hmg20b Tle5 Tle6 BC025920 ENSMUSG00000112110 Aldh1l2 Polr3b ENSMUSG00000097309 Prdm4 Hsp90b1 Ttc41 ENSMUSG00000092686 Snrpf 4933408J17Rik Cradd Eea1 Atp2b1 Tmtc2 Gm15663 Ccdc59 Mettl25 E2f7
Osbpl8 Rab21 ENSMUSG00000112301 Cct2 Helb Llph Gm48435 Usp15 ENSMUSG00000099088 Gm4129 Mars1 Prim1 Spryd4 Rnf41 Tmem198b Gm25494 Pik3ip1 Tcn2 ENSMUSG00000084170 Ascc2 Zmat5 Uqcr10 Ap1b1 Kremen1 Polm
Aebp1 H2az2 Ikzf1 ENSMUSG00000085652 Ugp2 Gm12043 Commd1 Commd1b Cfap36 Sptbn1 Asb3 Erlec1 Bod1 Mpg Nprl3 Spdl1 Ccng1 Rnf145 Thg1l Med7 Trim7 Rnf130 Mrnip Gm26542 Maml1
N4bp3 D930048N14Rik Trappc2b Ube2b Gm12204 Tcf7 Gm2a Galnt10 Irgm2 Zfp867 Srebf1 Mapk7 Akap10 Specc1 Adora2b Tvp23b Adprm Sco1 Gsg1l2 Ntn1 Pik3r5 Aurkb Vamp2 Per1 9130213A22Rik
Naa38 Wrap53 Fxr2 Bacc1 Gm21988 Rnasek Pelp1 ENSMUSG00000076232 ENSMUSG00000082983 Zfp3 Mybbp1a Spns2 Ankfy1 Zzef1 Cyb5d2 Camkk1 4732414G09Rik Srr Smg6 Rtn4rl1 Rpa1 Smyd4 Wdr81 Tlcd1 Mir7653
Slc46a1 Nf1 Tefm AA465934 Pex12 Dhrs11 4930502E09Rik Ggnbp2 Znhit3 Bcas3 Brip1 Brip1os Tubd1 Rps6kb1 Ypel2 Gdpd1 Gm11479 Rad51c Tex14 Mks1 Vezf1 Gm15892 Pctp Mrpl27 Eme1
Slc35b1 Gm29477 Gngt2 Snf8 Atp5mc1 Hoxb8 Snx11 Nfe2l1 Cdk5rap3 D030028A08Rik Gm11532 Kpnb1 Psmb3 Cdk12 Rara Igfbp4 Cnp Kat2a Rdm1 ENSMUSG00000065767 Arl4d Lsm12 Hdac5 Mir8101 Grn
Nmt1 Hexim2 Mapt Mettl2 ENSMUSG00000081965 Ftsj3 Psmc5 ENSMUSG00000099125 Kpna2 Prkca Axin2 Amz2 Rpl38 Ush1g Otop2 Tmem94 Recql5 Sap30bp Itgb4 Foxj1 Rnf157 Prpsap1 Snord1c Tnrc6c Cant1
Cbx2 Gaa Endov A930037H05Rik Bahcc1 Pcyt2 Fasn Fn3krp Ldah Nbas Trib2 ENSMUSG00000097580 Slc66a3 Grhl1 Cmpk2 Eipr1 Sh3yl1 Acp1 Dld Prkar2b Nampt Ahr Gm48236 Ap4s1 1700031P21Rik
Sptssa ENSMUSG00000096349 Ppp2r3c Prorp Nfkbia Trappc6b Lrr1 Vcpkmt Jkamp L3hypdh Pcnx4 Six1 Snapc1 Fntb Pals1 Actn1 Gm47766 Med6 Numb Ltbp2 Eif2b2 Gpatch2l Angel1 ENSMUSG00000088403 Snw1
Spata7 Efcab11 Tdp1 Ttc7b Ccdc88c Itpk1 Syne3 Ccdc85c ENSMUSG00000112971 Yy1 Gm34220 Gm19605 Hsp90aa1 Mok 4921507G05Rik Klc1 Zfyve21 Xrcc3 Ppp1r13b Akt1 ENSMUSG00000103898 Tmem121 Ncapg2 D430020J02Rik Larp4b
Lyst Vps41 Trgv7 Trgv2 H2ac13 H2bc13 ENSMUSG00000105014 Zfp184 Gm11280 H4c9 H2bc11 H2ac11 ENSMUSG00000105433 Abt1 H2bc4 H2ac6 ENSMUSG00000104997 H1f2 H4c2 ENSMUSG00000075029 H1f1 Ripor2 ENSMUSG00000085603 BC005537 Mboat1
Dusp22 D930007J09Rik Ripk1 Rreb1 Tmem14c ENSMUSG00000114585 Gm10790 Mylip Gmpr Fam8a1 Ptpdc1 Cenpp Nol8 Cks2 Syk Thoc3 4833439L19Rik Zfp346 B4galt7 B230219D22Rik Macroh2a1 Golm1 Fancc Ctsl Zfp369
Gm17039 Gm28044 Zfp953 Zfp748 9430065F17Rik Exoc3 ENSMUSG00000112964 ENSMUSG00000114554 Rasa1 Arsb Gm47210 Scamp1 Wdr41 Zbed3 Iqgap2 Hexb Enc1 Serf1 ENSMUSG00000097022 Gtf2h2 ENSMUSG00000042590 Dimt1 Smim15 Elovl7 Gm15287
Gm15325 Slc38a9 Parp8 Tmem267 3110070M22Rik Cep15 Gm49355 Ube2e2 Kcnk5 Samd8 Comtd1 A430057M04Rik Gm32307 Appl1 Il17rd Tasor Nisch Eaf1 Ncoa4 Psmc6 Mapk1ip1l ENSMUSG00000114977 Ttc5 Tep1 Gm26782
Gm49256 Mettl3 Oxa1l 4931414P19Rik Ap1g2 Dhrs4 Mdp1 Rabggta Parp4 2410022M11Rik Zmym2 Wdfy2 Mir8098 Fam167a Extl3 Ptk2b Kctd9 Cdca2 Dock5 R3hcc1 Fndc3a Lpar6 Kbtbd6 Elf1 Tdrd3
Mir5130 Kctd12 Mir17hg Tgds Rap2a Tmtc4 Selenop Brix1 Rad1 Zfr Golph3 1810049J17Rik Basp1 Ank Trio Marchf6 Osr2 Gm34529 Atp6v1c1 Emc2 Gm10373 Trps1 Mir1907 Utp23 Ext1
Derl1 Tbc1d31 Asap1 Arc Zc3h3 Naprt Gfus ENSMUSG00000116120 Nrbp2 ENSMUSG00000088128 Dgat1 Catsperq Kifc2 Gpt Zfp647 Tst Mpst Cdc42ep1 Nol12 Eif3l Pla2g6 Tmem184b Gm16575 Rpl3 ENSMUSG00000105167
A430088P11Rik Gm49512 Rbx1 L3mbtl2 Gm17597 Polr3h Pmm1 Naga Serhl Rrp7a Poldip3 Rnu12 Ttll1 Prr5 Atxn10 Rabl2 Yaf2 Scaf11 Slc38a2 Rpap3 Rapgef3 Vdr Pfkm Senp1 ENSMUSG00000097150
Ccnt1 ENSMUSG00000091050 Cacnb3 Kmt2d Rhebl1 Tuba1b ENSMUSG00000116223 Tuba1c Spats2 Mcrs1 1700120C14Rik Prpf40b Scn8a Tamalin A330009N23Rik Spryd3 Rarg Gm25141 Gm49508 Zfp597 Nagpa Alg1 Eef2kmt A930007A09Rik Ntan1
ENSMUSG00000099314 Cebpd Pkp2 Rimbp3 Ccdc74a Zdhhc8 Dgcr8 Tango2 Gm49588 Parl 2510009E07Rik Bcl6 Gm37419 Il1rap Atp13a3 Gm49731 Pak2 Snx4 Sema5b Eaf2 Golgb1 Gm49599 Rabl3 Gtf2e1 Ndufb4
Lsamp 4932412D23Rik Atp6v1a Usf3 Cd200r4 Pcnp Filip1l Vgll3 Usp16 Tmem50b Gm10785 Runx1 Ets2 Lca5l B230307C23Rik ENSMUSG00000097874 Tfb1m 1700102H20Rik Arid1b Tmem242 Tulp4 Tmem181a Dynlt1c Dynlt1f Rnaset2a
Gm49673 Sft2d1 4930506C21Rik Gm49987 Qki Prkn Pacrg ENSMUSG00000085705 Fam120b Tbp Hcfc1r1 Thoc6 Elob Pdpk1 Atp6v0c Tedc2 Abca3 Abca17 Pkd1 Zfp598 Noxo1 Gfer Unkl Antkmt Rab40c
Decr2 Mrpl28 Bnip1 Zfp523 ENSMUSG00000117171 Fkbp5 Srsf3 Gm16196 Cdkn1a ENSMUSG00000117050 Btbd9 Gm50240 Ndufv3 Gm50455 Zfp871 ENSMUSG00000091968 Zfp763 Zfp563 Zbtb22 Rps18 Vps52 H2-K2 H2-K1 Ppt2 Gm20460
Ly6g5b Mir6973a Cchcr1 Tcf19 Ppp1r18 H2-T24 ENSMUSG00000118642 Tnfrsf21 Supt3 Hsp90ab1 Srf Pex6 Pex39 Gm21981 Foxp4 Satb1 Zfp959 Micos13 Slc25a23 ENSMUSG00000117335 Rab12 Wdr43 ENSMUSG00000117637 Birc6 Crim1
ENSMUSG00000117648 Heatr5b Gpatch11 Cyp1b1 Atl2 Gm23125 Thumpd2 Eml4 ENSMUSG00000117393 Prepl Camkmt Mcfd2 Gm1976 Gm20939 Zeb1 ENSMUSG00000103138 Ccny Thoc1 Snrpd1 Gprasp3 ENSMUSG00000086287 Wdr33 Gypc Wdr36 Gm41693
Tmco6 Pcdhb11 Gnpda1 Gm4949 Arhgap26 Yipf5 Dpysl3 Ythdc2 ENSMUSG00000103616 Ccdc112 Dmxl1 Csnk1g3 Marchf3 Megf10 Prrc1 Slc12a2 Pdgfrb Fbxo38 Spink10 Nars1 Nedd4l Mppe1 4930503L19Rik Stard6 Mbd2
Ska1 Ark2n ENSMUSG00000056682 Pstpip2 Tshz1 Timm21 Tesmin ENSMUSG00000117739 Cdk2ap2 Tmem134 Aip Rps6kb2 Tmem151a Snx32 Ehbp1l1 Gm16538 Scyl1 Gm37376 Pola2 Capn1 Sac3d1 Rasgrp2 Ppp1r14b Stx5a Tex54
Tmem223 Taf6l Snora57 1810009A15Rik Mir5136 Gm49416 Ganab Gm50343 Vps37c Vps13a ENSMUSG00000046388 Rfk Smc5 Smarca2 Jak2 Brd10 Gm50373 Ranbp6 Cstf2t Rnls Rpp30 Hells Pdlim1 Zfp518a Mir8092
Avpi1 R3hcc1l Slc68a1 Sh3pxd2a Casp7 Ccdc186 Eif3a Csf2ra Suv39h2 Phyh Upf2 Gm37975 Commd3 Otud1 Arhgap21 Gm13375 Abi1 Acbd5 Ehmt1 Arrdc1 Fut7 Phpt1 Dipk1b Slc2a6 Adamtsl2
Gm25541 Gm13421 Olfm1 Ddx31 Gtf3c4 Zer1 ENSMUSG00000099041 Sh3glb2 Miga2 Fnbp1 Gpr107 D330023K18Rik Abl1 Gm13427 LOC139307843 ENSMUSG00000050592 Cdk9 Mir2861 Mir3960 Sh2d3c Garnl3 Ggta1 Gm35202 Mrrf Rbm18
Pdcl Nek6 Wdr38 ENSMUSG00000085755 Acvr2a Arl5a A430018G15Rik Wdsub1 Cd302 Tlk1 Slc25a12 Metap1d Wipf1 Atp5mc3 Fkbp7 Selenoh Zdhhc5 P2rx3 Ddb2 Arhgap1 Zfp408 Mdk Trp53i11 Gm10800 Iftap
Traf6 Ldlrad3 Cat Nat10 Fbxo3 4931422A03Rik A930018P22Rik Depdc7 Kif18a Katnbl1 Zfp770 Rasgrp1 Bmf Chst14 Knl1 Mga Ccndbp1 Ppip5k1 Hypk Serinc4 Mfap1b Eif3j1 ENSMUSG00000104603 Sord Shf
Spata5l1 Bub1 Zc3h6 Gm10762 Ttl ENSMUSG00000087151 Chchd5 AI847159 Lzts3 Ddrgk1 Cenpb Spef1 Cdc25b Mavs Mcm8 Trmt6 Tmx4 Kif16bos Sec23b Crnkl1 Cfap61 Cst3 Zfp120 Zfp937 E130215H24Rik
Id1 Pofut1 Plagl2 Dnmt3b ENSMUSG00000079000 Cdk5rap1 E2f1 Raly Pigu Mir695 Trp53inp2 Aar2 Rpn2 Mroh8 Ralgapb Ppp1r16b Plcg1 Oser1 ENSMUSG00000099632 Ttpal Tomm34 Wfdc10 Wfdc9 Ncoa5 Elmo2
Prex1 Cse1l Ddx27 B4galt5 Cebpb Zfp64 Vapb Gm17180 Rps21 Mir3091 Ythdf1 Fndc11 Zfp704 Zfand1 Pde7a ENSMUSG00000082766 Tnfsf10 Phc3 Skil Actl6a Dnajc19 Acad9 Exosc9 Bltp1 Spry1
Gm42922 Naa15 5031434O11Rik Setd7 Nhlrc3 Proser1 Ufm1 Commd2 Slc33a1 Gmps Ssr3 ENSMUSG00000048916 Shox2 Gfm1 Fnip2 4930589L23Rik Iqgap3 1700113A16Rik Cct3 Tsacc Ssr2 ENSMUSG00000093390 Khdc4 Gm43714 Rit1
Rusc1 Slc50a1 Zbtb7b Gm15417 Adar Ube2q1 4632404H12Rik Atp8b2 Snx27 Pi4kb Vps72 Sema6c Gabpb2 Gm16740 Arnt Aph1a Otud7b Gm15444 Rbm8a 6330549D23Rik Pex11b Gm42957 Gdap2 Wdr3 Trim45
Dennd2c Hipk1 Phtf1 Phtf1os Mov10 Ddx20 Cyb561d1 Tmem167b Gm27244 Rtca Slc35a3 Agl Ptbp2 Rwdd3 Bcar3 Pde5a Egf Sec24b Lef1os1 Cenpe Cisd2 H2az1 ENSMUSG00000105676 Pdlim5 Kyat3
Gtf2b Selenof Hs2st1 Sh3glb1 Ssx2ip Spata1 Gng5 Lrriq3 Fpgt 1810013D15Rik Cth Tox Ggh Map3k7 Rragd Slc35a1 Ube2r2 Fancg Arhgef39 Gba2 Rgp1 Melk Polr1e Tdrd7 Tbc1d2
Galnt12 Rnf20 Slc44a1 Dnajc25 ENSMUSG00000092345 Slc31a2 Gm11209 Akna Tmem268 Kdm4c ENSMUSG00000085482 Zdhhc21 Ttc39b Focad Cdkn2b Dmrta1 Caap1 Mysm1 ENSMUSG00000086251 Fggy Atg4c E130102H24Rik Leprot Slc35d1 Dhcr24
Tut4 Nrdc Foxd2os Atpaf1 Ccdc17 C530005A16Rik Mutyh Toe1 ENSMUSG00000086417 St3gal3 Hyi Cdc20 Slc2a1 Zmpste24 Rlf Ndufs5 Inpp5b Dnali1 Oscp1 Trappc3 Clspn Zfp362 Lck Mir8119 Iqcc
Ccdc28b Zcchc17 Snrnp40 Taf12 Dnajc8 Gpr3 Nudc Gpn2 Dhdds Lin28a Gm13061 Zfp593 Extl1 Maco1 Pnrc2 Tmco4 Sdhb Cplane2 Zbtb17 Casp9 Vps13d Tnfrsf1b Miip Fv1 Angptl7
Cenps Ube4b Gm24381 Spsb1 Per3 Thap3 Rnf207 Tprg1l Cdk11b Gm16023 Fndc10 Tmem240 1500002C15Rik Plekhn1 Cdk6 Cldn12 Gtpbp10 Tmem243 Fam185a Ccdc146 Pmpcb Kmt2e Gm43566 Rint1 Hycc1
ENSMUSG00000086769 Agap3 ENSMUSG00000104190 Actr3b Khk Preb Gm9924 Slc4a1ap Supt7l Yes1 ENSMUSG00000107277 Uvssa Slbp ENSMUSG00000106834 Nicol1 Rnf4 Tnip2 4930478P22Rik Afap1 Stx18 Cpeb2 Lcorl ENSMUSG00000105459 Pi4k2b Tbc1d19
Stim2 Rell1 Pgm2 ENSMUSG00000106205 ENSMUSG00000097640 Rfc1 N4bp2 ENSMUSG00000106978 Guf1 ENSMUSG00000107291 Gm42571 Fip1l1 ENSMUSG00000089481 Exoc1 Gm34728 Mob1b Mthfd2l Rchy1 Thap6 Cdkl2 Nup54 Scarb2 Mrpl1 Gm42759 Enoph1
Cops4 ENSMUSG00000087786 Abraxas1 Gm43514 Aff1 Lrrc8c ENSMUSG00000099061 Gm29464 Tgfbr3 Gfi1 ENSMUSG00000090030 Pigg Gm43081 Gm15446 Iscu Usp30 Ung Gltp 2210016L21Rik Acads Dynll1 ENSMUSG00000086368 Sirt4 Pxn Rplp0
Rfc5 ENSMUSG00000086075 Med13l Dtx1 Ppp1cc Arpc3 Ift81 A930024E05Rik Bcl7a ENSMUSG00000087336 Mlxip Gm15747 Gm15751 Hip1r Vps37b ENSMUSG00000106261 Ogfod2 ENSMUSG00000085433 Nupr2 Vkorc1l1 Asl Tmem248 Gm6598 Rhbdd2 Ywhag
Orai2 Cux1 Ufsp1 Mir8116 Nyap1 Spacdr Mepce Gpc2 Stag3 Gm43720 A430033K04Rik Sun1 Chlsn Micall2 Mafk Mad1l1 Snx8 Chst12 Gna12 ENSMUSG00000097559 Gm9497 Trrap Arpc1b Pdap1 Bud31
Zkscan14 Gtf3a Slc46a3 Mtus2 5930430L01Rik Gm15408 Gm15411 B3glct Brca2 ENSMUSG00000097321 Vps50 Sdhaf3 Gm26774 C1galt1 Glcci1 A430035B10Rik ENSMUSG00000098567 ENSMUSG00000098767 ENSMUSG00000098874 Ing3 Fam3c Ndufa5 Asb15 Rbm28 Calu
Strip2 Cep41 Copg2 ENSMUSG00000085321 Chchd3 Tmem140 Parp12 4930599N23Rik Ndufb2 Gm16272 Mrps33 Ephb6 Zyx Skap2 Gm44077 Tax1bp1 Gm43966 Chn2 Plekha8 Mindy4 Lancl2 Gprin3 Rmnd5a Chmp3 ENSMUSG00000107406
Mrpl35 Ggcx Wbp1 Gm43890 Bola3 Spr Fbxo41 Alms1 C87436 Nfu1 Eefsec ENSMUSG00000107561 Gm15612 Chchd6 Cfap100 Mrps25 ENSMUSG00000045095 Arl6ip5 Mitf Shq1 Ppp4r2 Itpr1 Bhlhe40 0610040F04Rik Brpf1
Gm43935 Ogg1 Gm15492 Tada3 Arpc4 Jagn1 Creld1 Sec13 Syn2 ENSMUSG00000097486 Tmem40 Rpl32 Snora7a Marchf8 Gm44957 Rasgef1a Dcp1b Fbxl14 Wnk1 Ccdc77 Hdhd5 Bid Phc1 Foxj2 Gm26826
Necap1 Pex5 Tpi1 ENSMUSG00000030337 Tapbpl Cd27 Tigar Foxm1 Rhno1 ENSMUSG00000107946 2810454H06Rik Lockd H2aj ENSMUSG00000105415 Strap Pyroxd1 Cmas Bcat1 Rassf8 ENSMUSG00000085658 Fgfr1op2 Ints13 Ipo8 2610017A05Rik Tfpt
Prpf31 Gm15873 Tmem238 Gm45069 Zfp418 ENSMUSG00000098900 ENSMUSG00000110105 Zfp324 Gng8 ENSMUSG00000086533 Fbxo46 Eml2 Mir330 Ppm1n Ercc2 Gm44793 Zfp235 Irgq Gm53033 Xrcc1 Rabac1 Pou2f2 Zfp526 Dedd2 Megf8
Dmac2 Tgfb1 Shkbp1 Zfp607b Zfp607a Zfp850 Psmc4 Fbl ENSMUSG00000109015 Eid2 Plekhg2 Paf1 Med29 Gmfg Map4k1 Eif3k Gm26604 Fam98c ENSMUSG00000099098 Zfp420 Zfp568 Zfp382 Tbcb Polr2i Alkbh6
Nphs1 Arhgap33 Psenen U2af1l4 Gm49396 Rbm42 Usf2 Cebpa 1600014C10Rik Zfp141 Ctu1 ENSMUSG00000108783 Emc10 Garin5a Pold1 Nr1h2 Fuz Mir150 ENSMUSG00000110279 Mtag2 Gm45619 Lin7b Gys1 Ruvbl2 Ftl1
ENSMUSG00000110350 Bax Nomo1 Ldha Spty2d1 Gm32031 Herc2 Gm34121 Atp10a Gm27252 Selenos Gm45081 Igf1r Chaserr Det1 ENSMUSG00000108791 Aen ENSMUSG00000108387 Kif7 Mesp2 Ngrn Vps33b Rccd1 Hddc3 Man2a2
Fes Rps17 Tm6sf1 Mex3b Prss23 Ccdc90b Ankrd42 Gm37008 Ints4 Pak1 Capn5 ENSMUSG00000097974 Rab6a Plekhb1 Fam168a Arap1 ENSMUSG00000110239 Xntrpc Rnf121 Xndc1 Rpl27a Tmem41b 1110004F10Rik ENSMUSG00000087621 Xylt1
Gm45153 Rps15a Lyrm1 Dcun1d3 Gga2 Dctn5 Palb2 Arhgap17 Spns1 Nfatc2ip Gm45141 Eif3c Tmem219 Cd2bp2 Dctpp1 Fbrs Stx4a Zfp646 Gm21974 Vkorc1 Rgs10 Bag3 Plekha1 ENSMUSG00000086108 2310057M21Rik
Acadsb Ikzf5 Chst15 Lhpp 5830432E09Rik Mki67 Bnip3 Pwwp2b Cfap46 Paox Or12j3 Hras Tspan32 Kcnq1ot1 Cars1 ENSMUSG00000086828 Ppfia1 Lamp1 Champ1 Xkr5 6820431F20Rik Defa39 ENSMUSG00000095507 Ckap2 Slc25a15
1810012K16Rik Mrps31 Plekha2 ENSMUSG00000110148 Ddhd2 Gm17484 Hgsnat Thap1 Plpbp ENSMUSG00000091154 Brf2 Rnf122 Mak16 Ubxn8 Dctn6 Dusp4 Tnks ENSMUSG00000054247 Gm35520 Lonrf1 Fgf20 Micu3 Mir7666 Pcm1 Frg1
Ankrd37 Cenpu Aga Fbxo8 Cep44 Nek1 Sh3rf1 Ddx60 Gm45418 Cpe Homer3 Klhl26 Rex1bd Mast3 Arrdc2 Ankle1 Gtpbp3 Tom1 Gm45822 Hmox1 Nr3c2 Prmt9 Anapc10 Abce1 Elmod2
Gm37352 D8Ertd738e Gm50464 Trmt1 Lyl1 Syce2 ENSMUSG00000003812 Prdx2 Thsd8 4921524J17Rik 1700051O22Rik Brd7 Nkd1 Gm45496 Arl2bp Polr2c Cklf B3gnt9 Slc9a5 Ripor1 Tango6 Cyb5b Cog4 Sf3b3 Pdpr
Cfdp1 Tmem231 Adat1 Wwox Maf Gcsh Cmip Plcg2 Meak7 6430548M08Rik Gins2 ENSMUSG00000097773 Rnf166 Ctu2 Rab4a Gm45805 Itgb1 Gm10715 Cwf19l2 Pgr Ccdc82 Maml2 Endod1 Cep295 Fbxl12
Ubl5 Pin1 Col5a3 Mrpl4 Mir1900 Gm47079 Kri1 Cdkn2d Dnm2 Anln Eepd1 Acad8 Thyn1 Vps26b Ncapd3 Stt3a Gm26787 Tmem218 Msantd2 Pou2f3 Rnf26 Gm26737 Gm49380 Cbl Hinfp
H2ax ENSMUSG00000105072 Gm48853 Hmbs Jaml A830035O19Rik Gm11149 Pih1d2 Nkapd1 Dlat Alg9 Rdx Ireb2 Fbxo22 Lingo1 Man2c1 Man2c1os Commd4 Sema7a ENSMUSG00000097604 Nptn Neo1 Hexa Myo9a Senp8
Kif23 Smad3 Snapc5 Dis3l Parp16 Pdcd7 Spg21 Pif1 Pclaf Ciao2a Ca12 Aph1c Gm17098 Adam10 Zfp280d Gm27253 Nedd4 Rsl24d1 Atosa Cgas Mei4 Lca5 Tent5a Snx14 Zfp949
9330159M07Rik Gm26611 Plscr1 U2surp Gm28424 Xrn1 Rasa2 Mrps22 Nck1 Twf2 Parp3 Ifrd2 Gm16343 ENSMUSG00000102324 Gnai2 Mon1a Gm37230 P4htm Cdc25a Smarcc1 Kif9 Klhl18 Arpp21 2900079G21Rik Ubp1
Cnot10 Azi2 Golga4 Gm18935 Myd88 5830454E08Rik Ulk4 ENSMUSG00000110863 Trak1 Gm26797 1110059G10Rik Kif15 Tmem42 Gm9856 Gm49323 Sacm1l Lztfl1 Gripap1 Suv39h1 Rbm3 Rbm3os Mid1ip1 Usp9x Ddx3x Maoa
Kdm6a Rp2 Ndufb11 Rbm10 Uxt A230072C01Rik Ube2a Nkrf Upf3b Sash3 Mospd1 Vma21 Zfp275 Pdzd4 Naa10 Flna Mpp1 Klhl15 Yipf6 Igbp1 Pdzd11 Kif4 Rps4x Cstf2 Gla
Hnrnph2 Hsd17b10 Tspyl2 Mbtps2 Txlng Rgs20 Sgk3 Terf1 Kcnq5 Dst Bend6 Fam168b Lman2l Gm33533 Map4k4 Il18rap Slc9a2 Slc67a2 Nck2 Dnah7b Als2 Cd28 Gm37039 ENSMUSG00000093155 Glb1l
Stk16 Inha Ap1s3 ENSMUSG00000104497 Dock10 Gm28066 Mff ENSMUSG00000097564 Itm2c Gpr55 Nucleolin ENSMUSG00000073627 Dgkd Ramp1 Pam Dsel Ptpn4 ENSMUSG00000101015 Tmem163 Slc41a1 Nuak2 Atp2b4 Klhl12 Gm37935 Kdm5b
Timm17a Shisa4 Tmem9 Gm26781 Nek7 2310009B15Rik Dennd1b Gm37045 Pla2g4a Ptgs2 Ptgs2os Arpc5 C230024C17Rik ENSMUSG00000101905 Kifap3 Slc19a2 Uck2 ENSMUSG00000102909 Mpz Sdhc Ufc1 Cd244a Cd48 ENSMUSG00000103083 Vangl2
Tagln2 Akt3 Gm38293 Taf1a Lyplal1 Rrp15 ENSMUSG00000097784 Ptpn14 Angel2 Vash2 Nenf Ints7 Dtl A130010J15Rik Cr1l Syne1 Gm30906 Rab32 Shprh Pex7 Mtfr2 Hbs1l Sgk1 Rps12 Gm23130
Arhgap18 Ptprk Calhm6 Fyn Slc60a2b ENSMUSG00000097890 Gm18986 Zbtb24 ENSMUSG00000090708 Foxo3 Scml4 ENSMUSG00000075162 Man1a Gm16998 Tbc1d32 Hsf2 4930467K11Rik LOC100504180 D830039M14Rik Stox1 Atoh7 Jmjd1c Nrbf2 Ado Arid5b
Ccdc6 Tfam Ddt Slc19a1 Agpat3 ENSMUSG00000112641 Hacl2 2610008E11Rik Kiss1r R3hdm4 Tmem259 Abca7 Sbno2 Fam174c Sgta Pias4 Snord37 Dapk3 Gipc3 Nfic AU041133 Gm38560 1500009L16Rik Pwp1 Ascl4
Gm19989 Scyl2 1500026H17Rik Elk3 Poc1b Rlig1 Krr1 Atxn7l3b ENSMUSG00000097185 Tbc1d15 Cnot2 Gm31593 Irak3 Tmbim4 Hmga2 Msrb3 ENSMUSG00000086522 Tbc1d30 Slc16a7 Gm47862 Lrig3 Cdk4 Tspan31 A730063M14Rik Gli1
Shmt2 Stat6 Gls2 Myl6b Gm29585 Rpl41 Erbb3 Cdk2 Dgka Dnajc14 Ormdl2 Sarnp Gdf11 ENSMUSG00000087111 Sfi1 Pla2g3 Smtn Pes1 Cabp7 Dbnl Myo1g Gm24000 Tns3 Zpbp Egfr
Fbxo48 Eldr Spred2 Lgalsl Gm12037 Fam161a Fancl Vrk2 ENSMUSG00000068314 Chac2 Lcp2 Dock2 Pttg1 Slu7 Ccnjl Gm12153 Itk Ifi47 Gm12195 Sqstm1 Zfp354c Rmnd5b Sar1b Rad50 Fnip1
Gm12258 Zkscan17 4933439C10Rik Cops3 Pemt Rai1 Flii Mir5100 Tmem11 Pigl Cenpv Ubb ENSMUSG00000087120 Trpv2 Zfp286 Trim16 Hs3st3b1 Tmem107 Aloxe3 Chd3 Cyb5d1 Eif4a1 Chrnb1 Nlgn2 Tmem256
Slc2a4 Phf23 Spag7 Pimreg Atp2a3 P2rx1 Haspin P2rx5 Mnt Hic1 ENSMUSG00000109715 Cpd Ssh2 Coro6 Trp53i13 Pipox Phf12 Eral1 Traf4 Rpl23a ENSMUSG00000065676 Aldoc Unc119 Nos2 Rab11fip4
Atad5 Adap2 Synrg Dusp14 Usp32 Chct1 Med13 Ska2 Prr11 Mtmr4 Msi2 C030037D09Rik Cox11 Stxbp4 B230206L02Rik Kat7 Gm11520 Phospho1 Tbkbp1 Epop Lasp1 Med1 Mien1 Gm12352 Ikzf3
Zpbp2 Wipf2 Gjd3 Krtap4-27 Hspb9 Coasy Mlx Ezh1 Rnd2 Dhx8 Dusp3 Tmem101 Hrob Slc25a39 Fam171a2 Dcakd Hexim1 Fmnl1 Arhgap27 Arhgap27os3 Smarcd2 Tcam1 Nol11 Gm11722 Cep112
Rgs9 ENSMUSG00000087259 Slc39a11 Cog1 Btbd17 Slc16a5 ENSMUSG00000085651 Llgl2 Wbp2 Acox1 Ten1 Evpl Mxra7 Sec14l1 Afmid Tk1 Pgs1 Ccdc40 Tbc1d16 Sgsh Slc26a11 Tepsin Ndufaf8 Reno1 ENSMUSG00000085501
Nploc4 Mcrip1 Pycr1 ENSMUSG00000053613 Ogfod3 Hexd Metrnl Gm48001 Adcy3 Pfn4 Fam228b Hs1bp3 Mycn Lratd1 Gm48605 Gm22748 Hpcal1 Taf1b Kidins220 ENSMUSG00000113774 Rnf144a Mir6538 Tmem18 Gm29541 Dus4l
Cog5 F730043M19Rik Nova1 Snx6 Baz1a Gm20403 Mettl28 Srp54a Brms1l Gm2649 Gm527 Prpf39 Klhdc1 Pygl Daam1 Hspa2 4930426I24Rik Plekhg3 Mir5135 Gphn Gm48226 ENSMUSG00000112545 ENSMUSG00000097729 Gm30025 Cox16
S2bpcox16 Synj2bp Gm17191 ENSMUSG00000091947 Acot6 Ptgr2 Rnf113a2 Mlh3 Zc2hc1c Galc Gm47439 Eml5 Ttc8 Gm26839 1700064M15Rik Gm47196 Lyset Moap1 Trmt61a Atp5mj Inf2 Gpr132 Btbd6 Crip1 Gm43310
Gm48079 Dnah11 Akr1e1 ENSMUSG00000094772 Psma2 Mrpl32 Inhba Mplkip Sugct Trgv1 Stard3nl Gm42683 Gpr141 H2ac14-ps ENSMUSG00000105238 H2bc14 H2bc22 H2ac22 ENSMUSG00000106281 H2bc8 H2ac8 ENSMUSG00000104771 Serpinb9 Gm47065 Tubb2b
Gm48626 Rpp40 Gm48746 Tmem170b Tbc1d7 Sirt5 Nol7 Kif13a Rnf144b Phf2 ENSMUSG00000086889 Wnk2 Spin1 Nxnl2 Arl10 Unc5a Mir6943 Pdlim7 ENSMUSG00000098328 Prxl2c Cdk20 ENSMUSG00000113696 Slc71a2 Zfp595 Cfap90
Irx1 Lpcat1 Gm47469 Ell2 ENSMUSG00000114125 Glrx Nr2f1 ENSMUSG00000089940 Zcchc9 ENSMUSG00000113631 Poc5 Gm48133 Naip2 Ccdc125 Cd180 Mast4 Mir1904 Plk2 Gm15326 Mir449c Cdc20b Gm49564 Emb Gm17509 Gm3248
Pxk Gm7084 Ecd Fam149b Camk2g Gm30108 Zcchc24 Slmap Pde12 ENSMUSG00000096052 Mir7672 Prkcd Rft1 Uqcc5 Gm49032 Gm18811 Gch1 Atg14 Ktn1 Otx2 Otx2os1 Gm49154 Parp2 Rpph1 Gm49342
Pnp ENSMUSG00000105501 Ajuba Psmb5 ENSMUSG00000040840 Zfhx2 Thtpa Zmym5 Lats2 Gm49361 Micu2 ENSMUSG00000097303 Spata13 Sacs ENSMUSG00000097997 ENSMUSG00000098626 Blk Xkr6 Fzd3 Gm48449 Pbk ENSMUSG00000114621 Bin3 Reep4 Dmtn
Med4 Lrch1 Gpalpp1 Nufip1 Ccdc122 Lacc1 Dnajc15 Vwa8 Kbtbd7 Wbp4 Commd6 Ednrb Spry2 Abcc4 Fbxo4 Ttc33 ENSMUSG00000087532 Fyb1 Cplane1 Mtmr12 Retreg1 Laptm4b Matn2 Cox6c Rrm2b
ENSMUSG00000115249 Ebag9 Rad21 Med30 Mtbp Mrpl13 Has2os ENSMUSG00000097493 Col22a1 Peg13 Trappc9 Ago2 ENSMUSG00000099958 ENSMUSG00000099034 Ccdc166 Grina Gpaa1 Adck5 Rbfox2 Txn2 Gm26329 Gm36738 Mfng Pick1 Gm49486
Csnk1e Ddx17 Gm24204 Mgat3 Xrcc6 Desi1 Tnfrsf13c Gm29019 Tspo Sult4a1 ENSMUSG00000116072 Pnpla3 Mir6392 Fbln1 Celsr1 ENSMUSG00000093394 Plxnb2 Abcd2 Lrrk2 ENSMUSG00000116190 Adamts20 Slc48a1 Hdac7 Tmem106c Ddx23
Drc2 Tuba1a Gm49450 C1ql4 Asic1 Gm16537 Slc11a2 Gm5475 1110013H19Rik Cela1 I730030J21Rik Acvr1b Nr4a1 Gm9918 Espl1 Gm49479 Calcoco1 Cmarr Hnrnpa1 Copz1 Itga5 Zfp263 Adcy9 Pam16 Coro7
Gm41414 Socs1 Litaf Snn Txndc11 Mrtfb Mir484 Ppil2 2610318N02Rik Mir301b Tmem191 Crkl Smpd4 Med15 Ranbp1 Arvcf 2510002D24Rik Gm28539 B3gnt5 Eif2b5 Abcf3 Gm15760 Clcn2 Rtp4 Lpp
Ccdc50 Cpn2 Tmem44 Lsg1 Pigz Pcyt1a Ccdc14 Pdia5 Wdr5b Arhgap31 Mir155hg Rwdd2b Gm49704 Il10rb Dnajc28 Atp5po ENSMUSG00000087190 Rcan1 Prdm15 ENSMUSG00000023795 Zdhhc14 Ezr Rsph3b Gm49719 Cep43
T2 Gm24867 Ppp2r1a Gm49761 Zfp54 Zfp943 Zfp942 Zfp994 Gm7072 Bicdl2 Gm16275 Amdhd2 Tbc1d24 Traf7 Snord60 Rab26os Rps2 Snora64 Snora78 ENSMUSG00000090101 Msrb1 Ube2i Jmjd8 Nme4 Pgap6
Gm49773 Hmga1 Gm49774 Ilrun Gm49801 Tcp11 Gm50238 Gm49874 Ppil1 Gm50068 Tbc1d22b Tmem217 Tmem217b Gm28052 Gm49999 Sik1 Akap8l Cyp4f13 Zfp952 Adamts10 Zfp414 Hnrnpm Rab11b ENSMUSG00000090952 Ndufa7
Rps28 Daxx BC051226 B3galt4 Gm50336 Brd2 H2-DMa Gm50335 Psmb8 Tap2 Atf6b Ehmt2 Csnk2b Gpank1 Bag6 Atp6v1g2 Nfkbil1 H2-Q4 ENSMUSG00000079505 Ddr1 Flot1 Mdc1 Atat1 Gnl1 Prr3
H2-T13 ENSMUSG00000092317 Rpp21 Cenpq Mmut Enpp4 Clic5 Spats1 Mad2l1bp Mir6976 Ptk7 Taf8 Gm20517 Bysl Med20 Usp49 ENSMUSG00000103753 Kat2b Zfp119b Yju2 Gm16712 Sema6b Tnfaip8l1 Rfx2 Alkbh7
ENSMUSG00000097154 Myl12b Emilin2 Lclat1 Slc30a6 Cebpzos Cdc42ep3 Gm17315 Arhgef33 Map4k3 ENSMUSG00000054957 Cox7a2l Kcng3 Pigf Cript Mpp7 Abhd3 4930563E18Rik Ttc39c Gm50063 Cabyr Gm49970 1700001G01Rik Slc39a6 Elp2
Slc25a46 ENSMUSG00000092124 Camk4 ENSMUSG00000097710 Ctnna1 Spata24 Gm50318 Zmat2 Gm15334 Rbm27 Gm4013 Ticam2 Dctn4 Ndst1 Apcdd1 Gm50128 Txnl1 ENSMUSG00000114210 Pmaip1 Impa2 Cidea B430212C06Rik Tubb6 Katnal2 Mbp
Zfp236 Gm10524 4930445N18Rik Ptgr3 Cndp2 Fbxo15 Socs6 Gm45871 Lrp5 Pitpnm1 Clcf1 ENSMUSG00000117873 Grk2 Peli3 Cd248 Cnih2 Fosl1 Fibp Mus81 Sipa1 Gm50315 Znrd2 Gm50387 Malat1 Frmd8
Dpf2 Gm42067 Syvn1 Map4k2 Plcb3 Fkbp2 Macrod1 Wdr74 Ints5 Tut1 Mir6993 Dagla Tmem132a Stx3 ENSMUSG00000086213 Gnaq Gcnt1 Ptar1 Tjp2 Pip5k1b ENSMUSG00000117979 Kank1 Uhrf2 Sgms1os1 Fas
Ifit1 Ifit1bl2 Fgfbp3 Cep55 ENSMUSG00000069554 Pik3ap1 Frat1 Pgam1 Morn4 ENSMUSG00000117728 Hps1 Gm16244 Erlin1 Scd2 Sfxn3 Poll Dpcd Hps6 Fbxl15 Gm24610 Stn1 Gsto1 Add3 Trub1 Gfra1
Dennd10 Camk1d Celf2 Gm13256 Gata3 Pter Trdmt1 Cacnb2 ENSMUSG00000075525 Plxdc2 Enkur Thnsl1 Apbb1ip ENSMUSG00000083796 Paxx Traf2 Surf6 Surf2 Surf1 Ak8 Spaca9 Cfap77 Gle1 Cstad Ass1
Fubp3 Prrc2b Dpm2 Ralgps1 Zbtb43 Mvb12b ENSMUSG00000084768 Stom Zbtb26 Zbtb6 ENSMUSG00000085201 Scai Ppp6c Nr4a2 Ly75 Psmd14 Cobll1 ENSMUSG00000086881 Dhrs9 Bbs5 Fastkd1 Dync1i2 Itga6 Cdca7 Ift70b
Ube2e3 Dnajc10 Itgav Slc43a1 Prg3 Ssrp1 Ptpmt1 ENSMUSG00000091037 Ambra1 Pex16 Alkbh3 Rag1 Abtb2 Qser1 Emc4 Gm22676 Cdin1 Gm13977 Fam98b Inafm2 Knstrn Bahd1 Rad51 Ndufaf1 ENSMUSG00000081219
Myef2 Blvra Fahd2a Gm52974 Anapc1 Zc3h8 Polr1b Stk35 Itpa Hspa12b Btbd3 Macrod2 Kif16b Snrpb2 Naa20 Kiz Napb Zfp442 Zfp345 Pygb Slc52a3 Srxn1 Sox12 Bcl2l1 Dusp15
Tspyl3 Nol4l Necab3 Edem2 Mmp24os1 Ergic3 6430550D23Rik Phf20 Sla2 Blcap Mafb Ift52 Ada Snx21 Snai1 Ube2v1 Pard6b Mims2 Aurka Cstf1 Pmepa1 Pmepa1os Ctsz Atp5f1e Zfp971
Slc17a9 Helz2 Uckl1 Pcmtd2 Snx16 Rbis Pld1 Rpl22l1 ENSMUSG00000103827 Actrt3 Fxr1 Gm43077 Cetn4 Bbs12 Gm43439 Afg2a Nudt6 Intu Gm38200 Mgst2 Spart ENSMUSG00000106553 Med12l Gm43570 Golim4
Gm37256 Gm24150 Tlr2 Arhgef11 ENSMUSG00000093230 ENSMUSG00000092876 Mir9-1 Entrep3 ENSMUSG00000086718 Mir92b Tpm3 Rab13 Rps27 Crtc2 ENSMUSG00000105350 S100a3 ENSMUSG00000105819 Prune1 Cers2 ENSMUSG00000093424 Tars2 Ciart Anp32e H2ac21 H2ac19
ENSMUSG00000106587 Pde4dip Phgdh Sike1 Bcas2 Inka2 Dennd2d Strip1 ENSMUSG00000078604 Csf1 Ampd2 Gm12500 Atxn7l2 Sars1 Dph5 A930005H10Rik Cnn3 Usp53 Mcub ENSMUSG00000106095 Hadh Ints12 Gstcd Tet2 Gm42567
Slc9b1 Dnajb14 Stpg2 Gbp3 Odf2l Mcoln2 ENSMUSG00000048652 Miga1 Usp33 Nsmaf Rad54b Tmem67 Triqk Wwp1 Bach2 Ankrd6 Akirin2 Zfp292 Ndufb6 B4galt1 Bag1 Chmp5 Ubap2 Kif24 Nudt2
Atosb Tesk1 Hint2 Gm12492 Reck Glipr2 Slc25a51 Aldh1b1 Trmo Nans Coro2a Gm568 Anks6 Smc2 Smc2os Klf4 Epb41l4b Ptpn3 Lpar1 Inip Snx30 Whrn Trim32 Dmac1 Cntln
Plin2 Mllt3 Gm12631 ENSMUSG00000073809 Gm13286 ENSMUSG00000086074 ENSMUSG00000054351 Ift74 Jun Hook1 9530080O11Rik Alg6 Dynlt5 Txndc12 Btf3l4 Eps15 Nsun4 Rad54l ENSMUSG00000028700 Ccdc163 Mmachc Tesk2 Urod ENSMUSG00000094405 Rnf220
Dmap1 Ipo13 Med8 Szt2 Svbp Ccdc30 Frg2f1 Scmh1 Fhl3 Stk40 Zmym4 Zmym6 Gja4 Gm15906 Rbbp4 Zbtb8os Hdac1 Ptpru Themis2 Wasf2 Sytl1 Zdhhc18 Aunip Man1c1 Syf2
Runx3 Rcan3 ENSMUSG00000059291 E2f2 Asap3 Wnt4 Rap1gap Rap1gapos Ece1 Capzb Gm13031 ENSMUSG00000103366 Prdm2 Dhrs3 Fbxo44 Fbxo2 Mtor Gpr157 Errfi1 1700045H11Rik Zbtb48 Espn Nphp4 Wrap73 Tnfrsf14
Cfap74 Gm16008 Rundc3b Abcb4 Dmtf1 Magi2 4921504A21Rik Gm29254 A630072M18Rik Gsap Psmc2 Dnajc2 ENSMUSG00000106269 ENSMUSG00000088359 2900005J15Rik Galnt11 ENSMUSG00000054116 Gm43141 Xrcc2 Hadha Hadhb ENSMUSG00000106229 Mpv17 Gpn1 ENSMUSG00000107142
Gm43852 Grpel1 2210406O10Rik Bod1l Gm42555 Qdpr Adgra3 Gm42460 Pcdh7 4932441J04Rik Arap2 Tbc1d1 Klf3 Klhl5 4930425K10Rik Gnpda2 Nipal1 Pdgfra Gm42803 Kit ENSMUSG00000107061 Cenpc1 Rufy3 Septin11 Gm43173
ENSMUSG00000088742 Wdfy3 ENSMUSG00000106492 Hsd17b11 Zfp326 ENSMUSG00000072762 Gm35315 Tpst2 2900026A02Rik Selplg Alkbh2 Myo1h Git2 Gm57857 Pop5 Srsf9 Gm13832 Mir7029 Fbxw8 Gm10390 Rasal1 Oas1c Oas1b Trafd1 Gm42020
Aldh2 Gm42879 Tctn1 Pptc7 Arl6ip4 Atp6v0a2 Gm42838 Ncor2 Dhx37 Nipsnap2 Chchd2 Crcp Gtf2i Rfc2 Abhd11 Bud23 Dnajc30 Tmem120a Sh2b2 4933404O12Rik Plod3 Znhit1 Ephb4 Ap4m1 Mcm7
ENSMUSG00000105633 ENSMUSG00000105845 Lfng Gm43703 Card11 Tnrc18 Fam220a Smim10l3 Tecpr1 Gm43267 Atp5mf Cdk8 Flt3 Gm26597 Gm42791 Calcr Smim30 Tes Gm15473 Lsm8 ENSMUSG00000106874 Tspan12 Gm30270 Tmem229a Tnpo3
Tmem209 Ssmem1 Lncpint 2210408F21Rik Exoc4 Akr1b1 Agbl3 D630045J12Rik Zc3hav1 Hipk2 Braf Gm25283 Repin1 Gm44965 Zfp775 Tmem176a Tmem176b Cycs 5430402O13Rik Gm24355 Mturn Gm28402 Nod1 Prdm5 ENSMUSG00000085689
